hemochromatosis type 4
Xenopus tropicalis, Alliance of Genome Resources disease annotations

A hemochromatosis that has material basis in heterozygous mutation in the SLC40A1 gene on chromosome 2q32.

Identifier: DOID:0111028
Synonyms: autosomal dominant hereditary hemochromatosis; ferroportin disease; hemochromatosis, autosomal dominant; hemochromatosis due to defect in ferroportin; HFE4
Parent terms: is a hemochromatosis
Evidence codes: IEA electronic annotation

Associated genes (2):
- LOC100492409 (solute carrier family 40 member 1): implicated via orthology, IEA based on SLC40A1 (Hsa), Slc40a1 (Mmu)
- slc40a1 (solute carrier family 40 (iron-regulated transporter), member 1): implicated via orthology, IEA based on SLC40A1 (Hsa), Slc40a1 (Mmu)
